Organism: Homo sapiens
Source: Enrichr library GWAS Catalog 2025
Set type: genes mapped to variants associated with a trait
Resource: https://www.ebi.ac.uk/gwas

Genes (9):
BICD1, CAMTA1, GALC, NFAT5, PAPPA, PPARGC1A, SGTB, SPMIP2, STX6

Set: INTRALAMINAR THALAMIC NUCLEI VOLUME
